Disease: trichotillomania
Species: Caenorhabditis elegans
Database: Alliance of Genome Resources disease annotations
Description: An impulse control disorder that involves the uncontrollable plucking of ones hair.
Identifier: DOID:0050587
Synonyms: trichotillomanias; TTM
Parent terms: is a impulse control disorder
Evidence codes: IEA electronic annotation

Associated genes (1):
- mab-5 (Homeobox protein mab-5): implicated via orthology, IEA based on Hoxb8 (Mmu)
